Organism: Homo sapiens
Source: miEAA, KEGG mature

microRNAs (1371):
hsa-let-7a-2-3p, hsa-let-7a-5p, hsa-let-7b-5p, hsa-let-7c-3p, hsa-let-7c-5p, hsa-let-7d-5p, hsa-let-7e-5p, hsa-let-7f-5p, hsa-let-7g-3p, hsa-let-7g-5p, hsa-let-7i-5p, hsa-miR-1-3p, hsa-miR-1-5p, hsa-miR-100-5p, hsa-miR-101-3p, hsa-miR-101-5p, hsa-miR-103a-2-5p, hsa-miR-103a-3p, hsa-miR-105-5p, hsa-miR-106a-3p, hsa-miR-106a-5p, hsa-miR-106b-3p, hsa-miR-106b-5p, hsa-miR-107, hsa-miR-10a-5p,
hsa-miR-10b-5p, hsa-miR-1178-3p, hsa-miR-1178-5p, hsa-miR-1183, hsa-miR-1184, hsa-miR-1193, hsa-miR-1197, hsa-miR-1199-3p, hsa-miR-1199-5p, hsa-miR-1200, hsa-miR-1202, hsa-miR-1207-3p, hsa-miR-1207-5p, hsa-miR-122-3p, hsa-miR-122-5p, hsa-miR-1224-5p, hsa-miR-1225-3p, hsa-miR-1226-3p, hsa-miR-1228-3p, hsa-miR-1233-3p, hsa-miR-1233-5p, hsa-miR-1234-3p, hsa-miR-1238-3p, hsa-miR-124-3p, hsa-miR-124-5p,
hsa-miR-1244, hsa-miR-1245b-3p, hsa-miR-1247-3p, hsa-miR-1248, hsa-miR-1253, hsa-miR-1255a, hsa-miR-1255b-5p, hsa-miR-125a-5p, hsa-miR-125b-2-3p, hsa-miR-125b-5p, hsa-miR-126-3p, hsa-miR-126-5p, hsa-miR-1261, hsa-miR-1267, hsa-miR-1268a, hsa-miR-1268b, hsa-miR-127-5p, hsa-miR-1270, hsa-miR-1271-3p, hsa-miR-1272, hsa-miR-1273h-5p, hsa-miR-1276, hsa-miR-1277-5p, hsa-miR-128-3p, hsa-miR-1281,
hsa-miR-1283, hsa-miR-1285-3p, hsa-miR-1288-5p, hsa-miR-129-5p, hsa-miR-1292-3p, hsa-miR-1295b-3p, hsa-miR-1295b-5p, hsa-miR-1296-5p, hsa-miR-1298-5p, hsa-miR-1302, hsa-miR-1303, hsa-miR-1304-3p, hsa-miR-1304-5p, hsa-miR-1305, hsa-miR-1306-5p, hsa-miR-1307-3p, hsa-miR-130a-3p, hsa-miR-130b-3p, hsa-miR-130b-5p, hsa-miR-132-3p, hsa-miR-1321, hsa-miR-1322, hsa-miR-133a-3p, hsa-miR-133a-5p, hsa-miR-133b,
hsa-miR-134-5p, hsa-miR-1343-3p, hsa-miR-1343-5p, hsa-miR-135a-5p, hsa-miR-135b-5p, hsa-miR-136-5p, hsa-miR-137-3p, hsa-miR-138-1-3p, hsa-miR-138-2-3p, hsa-miR-138-5p, hsa-miR-139-3p, hsa-miR-139-5p, hsa-miR-140-3p, hsa-miR-140-5p, hsa-miR-141-3p, hsa-miR-141-5p, hsa-miR-142-3p, hsa-miR-142-5p, hsa-miR-143-3p, hsa-miR-143-5p, hsa-miR-144-3p, hsa-miR-145-5p, hsa-miR-1468-3p, hsa-miR-146a-5p, hsa-miR-146b-3p,
hsa-miR-146b-5p, hsa-miR-1470, hsa-miR-147a, hsa-miR-148a-3p, hsa-miR-148a-5p, hsa-miR-148b-3p, hsa-miR-149-3p, hsa-miR-149-5p, hsa-miR-150-5p, hsa-miR-151a-3p, hsa-miR-151a-5p, hsa-miR-151b, hsa-miR-152-3p, hsa-miR-153-5p, hsa-miR-1537-5p, hsa-miR-154-3p, hsa-miR-154-5p, hsa-miR-155-3p, hsa-miR-155-5p, hsa-miR-15a-5p, hsa-miR-15b-5p, hsa-miR-16-1-3p, hsa-miR-16-2-3p, hsa-miR-16-5p, hsa-miR-17-3p,
hsa-miR-17-5p, hsa-miR-181a-5p, hsa-miR-181b-2-3p, hsa-miR-181b-3p, hsa-miR-181b-5p, hsa-miR-181c-5p, hsa-miR-181d-5p, hsa-miR-182-5p, hsa-miR-1827, hsa-miR-183-3p, hsa-miR-183-5p, hsa-miR-184, hsa-miR-185-3p, hsa-miR-185-5p, hsa-miR-186-3p, hsa-miR-186-5p, hsa-miR-187-5p, hsa-miR-188-5p, hsa-miR-18a-3p, hsa-miR-18a-5p, hsa-miR-18b-3p, hsa-miR-18b-5p, hsa-miR-1908-3p, hsa-miR-1908-5p, hsa-miR-1909-3p,
hsa-miR-190a-3p, hsa-miR-1910-3p, hsa-miR-1910-5p, hsa-miR-1912-3p, hsa-miR-1913, hsa-miR-1914-3p, hsa-miR-192-3p, hsa-miR-192-5p, hsa-miR-193a-3p, hsa-miR-193a-5p, hsa-miR-193b-3p, hsa-miR-193b-5p, hsa-miR-194-3p, hsa-miR-194-5p, hsa-miR-195-3p, hsa-miR-195-5p, hsa-miR-196a-5p, hsa-miR-196b-3p, hsa-miR-196b-5p, hsa-miR-197-3p, hsa-miR-1976, hsa-miR-199a-3p, hsa-miR-199a-5p, hsa-miR-199b-5p, hsa-miR-19a-3p,
hsa-miR-19a-5p, hsa-miR-19b-1-5p, hsa-miR-19b-2-5p, hsa-miR-19b-3p, hsa-miR-200a-3p, hsa-miR-200b-3p, hsa-miR-200c-3p, hsa-miR-200c-5p, hsa-miR-202-3p, hsa-miR-203a-3p, hsa-miR-203a-5p, hsa-miR-204-3p, hsa-miR-204-5p, hsa-miR-2054, hsa-miR-206, hsa-miR-208a-3p, hsa-miR-208b-3p, hsa-miR-20a-5p, hsa-miR-20b-5p, hsa-miR-21-5p, hsa-miR-210-3p, hsa-miR-211-5p, hsa-miR-2110, hsa-miR-2113, hsa-miR-2114-5p,
hsa-miR-2115-3p, hsa-miR-2116-3p, hsa-miR-2117, hsa-miR-214-3p, hsa-miR-214-5p, hsa-miR-215-5p, hsa-miR-216a-3p, hsa-miR-216b-3p, hsa-miR-216b-5p, hsa-miR-217-5p, hsa-miR-218-1-3p, hsa-miR-218-5p, hsa-miR-219a-5p, hsa-miR-219b-3p, hsa-miR-22-3p, hsa-miR-221-3p, hsa-miR-221-5p, hsa-miR-222-3p, hsa-miR-223-3p, hsa-miR-223-5p, hsa-miR-224-3p, hsa-miR-224-5p, hsa-miR-2276-3p, hsa-miR-2278, hsa-miR-2355-5p,
hsa-miR-2392, hsa-miR-23a-3p, hsa-miR-23a-5p, hsa-miR-23b-3p, hsa-miR-23b-5p, hsa-miR-24-3p, hsa-miR-2467-3p, hsa-miR-2467-5p, hsa-miR-25-3p, hsa-miR-25-5p, hsa-miR-2681-5p, hsa-miR-2682-5p, hsa-miR-26a-5p, hsa-miR-26b-5p, hsa-miR-27a-3p, hsa-miR-27a-5p, hsa-miR-27b-3p, hsa-miR-28-5p, hsa-miR-2861, hsa-miR-296-3p, hsa-miR-296-5p, hsa-miR-297, hsa-miR-298, hsa-miR-299-5p, hsa-miR-29a-3p,
hsa-miR-29b-1-5p, hsa-miR-29b-3p, hsa-miR-29c-3p, hsa-miR-300, hsa-miR-301a-3p, hsa-miR-301b-3p, hsa-miR-302a-3p, hsa-miR-302a-5p, hsa-miR-302b-3p, hsa-miR-302b-5p, hsa-miR-302c-3p, hsa-miR-302c-5p, hsa-miR-302d-3p, hsa-miR-302d-5p, hsa-miR-302e, hsa-miR-3065-3p, hsa-miR-3065-5p, hsa-miR-3074-3p, hsa-miR-30a-3p, hsa-miR-30a-5p, hsa-miR-30b-3p, hsa-miR-30b-5p, hsa-miR-30c-2-3p, hsa-miR-30c-5p, hsa-miR-30d-3p,
hsa-miR-30d-5p, hsa-miR-30e-3p, hsa-miR-30e-5p, hsa-miR-31-3p, hsa-miR-31-5p, hsa-miR-3119, hsa-miR-3120-3p, hsa-miR-3120-5p, hsa-miR-3121-3p, hsa-miR-3121-5p, hsa-miR-3122, hsa-miR-3123, hsa-miR-3124-3p, hsa-miR-3125, hsa-miR-3126-5p, hsa-miR-3127-3p, hsa-miR-3128, hsa-miR-3130-5p, hsa-miR-3133, hsa-miR-3134, hsa-miR-3135b, hsa-miR-3140-5p, hsa-miR-3143, hsa-miR-3148, hsa-miR-3150a-3p,
hsa-miR-3150b-3p, hsa-miR-3151-3p, hsa-miR-3152-3p, hsa-miR-3153, hsa-miR-3155a, hsa-miR-3155b, hsa-miR-3156-5p, hsa-miR-3157-3p, hsa-miR-3157-5p, hsa-miR-3158-5p, hsa-miR-3160-3p, hsa-miR-3160-5p, hsa-miR-3161, hsa-miR-3162-3p, hsa-miR-3163, hsa-miR-3167, hsa-miR-3170, hsa-miR-3173-3p, hsa-miR-3175, hsa-miR-3178, hsa-miR-3179, hsa-miR-3180-5p, hsa-miR-3183, hsa-miR-3184-5p, hsa-miR-3185,
hsa-miR-3187-5p, hsa-miR-3188, hsa-miR-3190-3p, hsa-miR-3190-5p, hsa-miR-3191-5p, hsa-miR-3192-3p, hsa-miR-3192-5p, hsa-miR-3194-3p, hsa-miR-3194-5p, hsa-miR-3199, hsa-miR-32-5p, hsa-miR-3202, hsa-miR-320a-3p, hsa-miR-320b, hsa-miR-323b-3p, hsa-miR-324-3p, hsa-miR-324-5p, hsa-miR-326, hsa-miR-329-3p, hsa-miR-329-5p, hsa-miR-330-3p, hsa-miR-330-5p, hsa-miR-331-3p, hsa-miR-335-3p, hsa-miR-335-5p,
hsa-miR-338-3p, hsa-miR-33a-3p, hsa-miR-33a-5p, hsa-miR-33b-5p, hsa-miR-340-3p, hsa-miR-340-5p, hsa-miR-342-3p, hsa-miR-342-5p, hsa-miR-345-3p, hsa-miR-345-5p, hsa-miR-346, hsa-miR-34a-5p, hsa-miR-34b-3p, hsa-miR-34b-5p, hsa-miR-34c-5p, hsa-miR-3529-3p, hsa-miR-3605-5p, hsa-miR-3606-3p, hsa-miR-3609, hsa-miR-361-5p, hsa-miR-3610, hsa-miR-3612, hsa-miR-3613-3p, hsa-miR-3614-3p, hsa-miR-3614-5p,
hsa-miR-3615, hsa-miR-3616-5p, hsa-miR-3617-5p, hsa-miR-3619-5p, hsa-miR-362-3p, hsa-miR-362-5p, hsa-miR-3622a-3p, hsa-miR-3622b-3p, hsa-miR-3622b-5p, hsa-miR-363-3p, hsa-miR-363-5p, hsa-miR-3646, hsa-miR-3649, hsa-miR-3650, hsa-miR-3652, hsa-miR-3658, hsa-miR-3659, hsa-miR-365a-3p, hsa-miR-365a-5p, hsa-miR-365b-3p, hsa-miR-365b-5p, hsa-miR-3662, hsa-miR-3664-3p, hsa-miR-3665, hsa-miR-3666,
hsa-miR-3667-3p, hsa-miR-3668, hsa-miR-367-3p, hsa-miR-367-5p, hsa-miR-3671, hsa-miR-3672, hsa-miR-3674, hsa-miR-3675-3p, hsa-miR-3677-5p, hsa-miR-3678-5p, hsa-miR-3680-3p, hsa-miR-3681-3p, hsa-miR-3682-5p, hsa-miR-3685, hsa-miR-3686, hsa-miR-3689a-3p, hsa-miR-3689b-3p, hsa-miR-3689c, hsa-miR-3689d, hsa-miR-369-3p, hsa-miR-3690, hsa-miR-3691-3p, hsa-miR-3692-3p, hsa-miR-3692-5p, hsa-miR-370-3p,
hsa-miR-371b-3p, hsa-miR-371b-5p, hsa-miR-372-3p, hsa-miR-373-3p, hsa-miR-373-5p, hsa-miR-374a-3p, hsa-miR-374a-5p, hsa-miR-374b-3p, hsa-miR-374b-5p, hsa-miR-374c-5p, hsa-miR-375-3p, hsa-miR-376a-3p, hsa-miR-376c-3p, hsa-miR-378a-3p, hsa-miR-378a-5p, hsa-miR-378b, hsa-miR-378c, hsa-miR-378d, hsa-miR-378e, hsa-miR-378f, hsa-miR-378h, hsa-miR-378i, hsa-miR-381-3p, hsa-miR-382-3p, hsa-miR-383-3p,
hsa-miR-383-5p, hsa-miR-384, hsa-miR-3915, hsa-miR-3916, hsa-miR-3919, hsa-miR-3924, hsa-miR-3925-5p, hsa-miR-3926, hsa-miR-3927-3p, hsa-miR-3927-5p, hsa-miR-3928-3p, hsa-miR-3929, hsa-miR-3934-5p, hsa-miR-3935, hsa-miR-3936, hsa-miR-3940-5p, hsa-miR-3941, hsa-miR-3942-3p, hsa-miR-3944-5p, hsa-miR-3972, hsa-miR-3975, hsa-miR-3976, hsa-miR-3978, hsa-miR-409-3p, hsa-miR-410-3p,
hsa-miR-411-5p, hsa-miR-412-3p, hsa-miR-421, hsa-miR-422a, hsa-miR-423-3p, hsa-miR-423-5p, hsa-miR-424-5p, hsa-miR-425-3p, hsa-miR-425-5p, hsa-miR-4252, hsa-miR-4253, hsa-miR-4254, hsa-miR-4256, hsa-miR-4257, hsa-miR-4258, hsa-miR-4260, hsa-miR-4261, hsa-miR-4262, hsa-miR-4264, hsa-miR-4271, hsa-miR-4275, hsa-miR-4276, hsa-miR-4277, hsa-miR-4279, hsa-miR-4280,
hsa-miR-4282, hsa-miR-4284, hsa-miR-4286, hsa-miR-4287, hsa-miR-4288, hsa-miR-429, hsa-miR-4291, hsa-miR-4292, hsa-miR-4295, hsa-miR-4297, hsa-miR-4298, hsa-miR-4300, hsa-miR-4301, hsa-miR-4304, hsa-miR-4306, hsa-miR-4308, hsa-miR-4310, hsa-miR-4311, hsa-miR-4312, hsa-miR-4314, hsa-miR-4317, hsa-miR-4324, hsa-miR-4325, hsa-miR-4328, hsa-miR-433-3p,
hsa-miR-433-5p, hsa-miR-4330, hsa-miR-4418, hsa-miR-4420, hsa-miR-4422, hsa-miR-4423-5p, hsa-miR-4424, hsa-miR-4428, hsa-miR-4430, hsa-miR-4433a-3p, hsa-miR-4434, hsa-miR-4435, hsa-miR-4436a, hsa-miR-4438, hsa-miR-4443, hsa-miR-4446-3p, hsa-miR-4446-5p, hsa-miR-4451, hsa-miR-4452, hsa-miR-4455, hsa-miR-4457, hsa-miR-4458, hsa-miR-4463, hsa-miR-4464, hsa-miR-4467,
hsa-miR-4468, hsa-miR-4469, hsa-miR-4470, hsa-miR-4474-3p, hsa-miR-4477a, hsa-miR-4478, hsa-miR-448, hsa-miR-4480, hsa-miR-4482-5p, hsa-miR-4486, hsa-miR-4487, hsa-miR-4490, hsa-miR-4493, hsa-miR-4494, hsa-miR-4499, hsa-miR-449a, hsa-miR-449b-3p, hsa-miR-449c-5p, hsa-miR-4500, hsa-miR-4502, hsa-miR-4505, hsa-miR-4507, hsa-miR-4509, hsa-miR-450a-2-3p, hsa-miR-450b-3p,
hsa-miR-450b-5p, hsa-miR-4510, hsa-miR-4511, hsa-miR-4512, hsa-miR-4514, hsa-miR-4515, hsa-miR-4516, hsa-miR-4517, hsa-miR-4519, hsa-miR-451a, hsa-miR-451b, hsa-miR-452-3p, hsa-miR-452-5p, hsa-miR-4524a-5p, hsa-miR-4524b-5p, hsa-miR-4527, hsa-miR-4530, hsa-miR-4531, hsa-miR-4533, hsa-miR-4534, hsa-miR-4537, hsa-miR-454-3p, hsa-miR-454-5p, hsa-miR-455-3p, hsa-miR-455-5p,
hsa-miR-4632-3p, hsa-miR-4635, hsa-miR-4638-3p, hsa-miR-4638-5p, hsa-miR-4639-3p, hsa-miR-4639-5p, hsa-miR-4640-5p, hsa-miR-4643, hsa-miR-4644, hsa-miR-4646-5p, hsa-miR-4649-3p, hsa-miR-4651, hsa-miR-4652-3p, hsa-miR-4652-5p, hsa-miR-4658, hsa-miR-4659a-3p, hsa-miR-4659b-3p, hsa-miR-466, hsa-miR-4660, hsa-miR-4662a-5p, hsa-miR-4663, hsa-miR-4664-5p, hsa-miR-4666b, hsa-miR-4667-3p, hsa-miR-4667-5p,
hsa-miR-4668-3p, hsa-miR-4668-5p, hsa-miR-4670-5p, hsa-miR-4672, hsa-miR-4675, hsa-miR-4676-5p, hsa-miR-4677-3p, hsa-miR-4679, hsa-miR-4680-3p, hsa-miR-4680-5p, hsa-miR-4682, hsa-miR-4684-5p, hsa-miR-4685-3p, hsa-miR-4686, hsa-miR-4687-5p, hsa-miR-4688, hsa-miR-4689, hsa-miR-4690-3p, hsa-miR-4690-5p, hsa-miR-4691-3p, hsa-miR-4691-5p, hsa-miR-4692, hsa-miR-4693-3p, hsa-miR-4694-3p, hsa-miR-4695-3p,
hsa-miR-4695-5p, hsa-miR-4696, hsa-miR-4698, hsa-miR-4700-5p, hsa-miR-4703-3p, hsa-miR-4706, hsa-miR-4707-3p, hsa-miR-4708-5p, hsa-miR-4709-5p, hsa-miR-4711-5p, hsa-miR-4713-5p, hsa-miR-4716-3p, hsa-miR-4718, hsa-miR-4719, hsa-miR-4720-3p, hsa-miR-4722-3p, hsa-miR-4722-5p, hsa-miR-4723-3p, hsa-miR-4724-5p, hsa-miR-4725-3p, hsa-miR-4725-5p, hsa-miR-4726-5p, hsa-miR-4728-5p, hsa-miR-4731-3p, hsa-miR-4731-5p,
hsa-miR-4732-5p, hsa-miR-4733-3p, hsa-miR-4735-3p, hsa-miR-4736, hsa-miR-4738-3p, hsa-miR-4739, hsa-miR-4740-3p, hsa-miR-4741, hsa-miR-4742-3p, hsa-miR-4743-3p, hsa-miR-4744, hsa-miR-4747-3p, hsa-miR-4747-5p, hsa-miR-4748, hsa-miR-4749-3p, hsa-miR-4749-5p, hsa-miR-4753-3p, hsa-miR-4753-5p, hsa-miR-4755-3p, hsa-miR-4755-5p, hsa-miR-4756-3p, hsa-miR-4756-5p, hsa-miR-4757-3p, hsa-miR-4757-5p, hsa-miR-4761-3p,
hsa-miR-4762-3p, hsa-miR-4762-5p, hsa-miR-4763-3p, hsa-miR-4766-5p, hsa-miR-4768-3p, hsa-miR-4768-5p, hsa-miR-4770, hsa-miR-4772-3p, hsa-miR-4772-5p, hsa-miR-4774-5p, hsa-miR-4775, hsa-miR-4778-3p, hsa-miR-4779, hsa-miR-4781-3p, hsa-miR-4783-5p, hsa-miR-4784, hsa-miR-4786-3p, hsa-miR-4786-5p, hsa-miR-4787-5p, hsa-miR-4789-3p, hsa-miR-4789-5p, hsa-miR-4793-5p, hsa-miR-4795-3p, hsa-miR-4795-5p, hsa-miR-4796-3p,
hsa-miR-4797-5p, hsa-miR-4798-3p, hsa-miR-4799-5p, hsa-miR-4801, hsa-miR-4804-3p, hsa-miR-483-3p, hsa-miR-483-5p, hsa-miR-484, hsa-miR-485-5p, hsa-miR-486-3p, hsa-miR-486-5p, hsa-miR-487a-3p, hsa-miR-487b-3p, hsa-miR-488-3p, hsa-miR-488-5p, hsa-miR-490-5p, hsa-miR-491-5p, hsa-miR-492, hsa-miR-493-5p, hsa-miR-494-3p, hsa-miR-495-3p, hsa-miR-496, hsa-miR-497-3p, hsa-miR-497-5p, hsa-miR-498-5p,
hsa-miR-4999-5p, hsa-miR-499a-3p, hsa-miR-499a-5p, hsa-miR-499b-3p, hsa-miR-499b-5p, hsa-miR-5000-3p, hsa-miR-5000-5p, hsa-miR-5002-5p, hsa-miR-5003-3p, hsa-miR-5003-5p, hsa-miR-5004-5p, hsa-miR-5006-3p, hsa-miR-5006-5p, hsa-miR-5007-5p, hsa-miR-500a-3p, hsa-miR-500a-5p, hsa-miR-500b-5p, hsa-miR-5010-3p, hsa-miR-5011-5p, hsa-miR-503-5p, hsa-miR-504-3p, hsa-miR-504-5p, hsa-miR-505-3p, hsa-miR-505-5p, hsa-miR-507,
hsa-miR-508-5p, hsa-miR-5088-3p, hsa-miR-5089-3p, hsa-miR-5089-5p, hsa-miR-509-3-5p, hsa-miR-509-5p, hsa-miR-5093, hsa-miR-5094, hsa-miR-510-3p, hsa-miR-513a-3p, hsa-miR-513a-5p, hsa-miR-513b-5p, hsa-miR-513c-3p, hsa-miR-513c-5p, hsa-miR-514a-3p, hsa-miR-514a-5p, hsa-miR-514b-3p, hsa-miR-514b-5p, hsa-miR-515-5p, hsa-miR-516b-5p, hsa-miR-5186, hsa-miR-5187-5p, hsa-miR-5188, hsa-miR-5189-5p, hsa-miR-518a-5p,
hsa-miR-518c-5p, hsa-miR-518d-5p, hsa-miR-518e-5p, hsa-miR-518f-5p, hsa-miR-5190, hsa-miR-5192, hsa-miR-5193, hsa-miR-5194, hsa-miR-5196-3p, hsa-miR-5196-5p, hsa-miR-5197-3p, hsa-miR-519a-3p, hsa-miR-519a-5p, hsa-miR-519b-3p, hsa-miR-519b-5p, hsa-miR-519c-3p, hsa-miR-519c-5p, hsa-miR-519d-3p, hsa-miR-519d-5p, hsa-miR-519e-5p, hsa-miR-520a-3p, hsa-miR-520a-5p, hsa-miR-520b-3p, hsa-miR-520c-3p, hsa-miR-520c-5p,
hsa-miR-520d-3p, hsa-miR-520e-3p, hsa-miR-520f-5p, hsa-miR-520g-3p, hsa-miR-520g-5p, hsa-miR-520h, hsa-miR-522-3p, hsa-miR-522-5p, hsa-miR-523-5p, hsa-miR-525-5p, hsa-miR-526a-5p, hsa-miR-526b-3p, hsa-miR-526b-5p, hsa-miR-527, hsa-miR-532-3p, hsa-miR-539-5p, hsa-miR-541-3p, hsa-miR-541-5p, hsa-miR-542-3p, hsa-miR-542-5p, hsa-miR-543, hsa-miR-544a, hsa-miR-544b, hsa-miR-545-3p, hsa-miR-545-5p,
hsa-miR-548a-3p, hsa-miR-548a-5p, hsa-miR-548ab, hsa-miR-548ac, hsa-miR-548ad-5p, hsa-miR-548ae-3p, hsa-miR-548ae-5p, hsa-miR-548ah-3p, hsa-miR-548ah-5p, hsa-miR-548aj-3p, hsa-miR-548aj-5p, hsa-miR-548ak, hsa-miR-548am-3p, hsa-miR-548am-5p, hsa-miR-548an, hsa-miR-548ap-5p, hsa-miR-548aq-3p, hsa-miR-548aq-5p, hsa-miR-548ar-3p, hsa-miR-548ar-5p, hsa-miR-548as-5p, hsa-miR-548au-5p, hsa-miR-548av-3p, hsa-miR-548av-5p, hsa-miR-548aw,
hsa-miR-548ay-5p, hsa-miR-548az-3p, hsa-miR-548b-3p, hsa-miR-548b-5p, hsa-miR-548bb-3p, hsa-miR-548bb-5p, hsa-miR-548c-3p, hsa-miR-548c-5p, hsa-miR-548d-3p, hsa-miR-548d-5p, hsa-miR-548e-3p, hsa-miR-548e-5p, hsa-miR-548f-3p, hsa-miR-548f-5p, hsa-miR-548g-5p, hsa-miR-548h-3p, hsa-miR-548h-5p, hsa-miR-548i, hsa-miR-548j-3p, hsa-miR-548j-5p, hsa-miR-548k, hsa-miR-548l, hsa-miR-548o-5p, hsa-miR-548s, hsa-miR-548u,
hsa-miR-548v, hsa-miR-548w, hsa-miR-548x-3p, hsa-miR-548x-5p, hsa-miR-548y, hsa-miR-548z, hsa-miR-550a-3-5p, hsa-miR-550a-3p, hsa-miR-550a-5p, hsa-miR-550b-2-5p, hsa-miR-551b-5p, hsa-miR-552-3p, hsa-miR-552-5p, hsa-miR-556-5p, hsa-miR-557, hsa-miR-5571-3p, hsa-miR-5571-5p, hsa-miR-5572, hsa-miR-558, hsa-miR-5580-3p, hsa-miR-5581-3p, hsa-miR-5581-5p, hsa-miR-5582-3p, hsa-miR-5582-5p, hsa-miR-5585-3p,
hsa-miR-5586-3p, hsa-miR-5586-5p, hsa-miR-5587-5p, hsa-miR-5588-3p, hsa-miR-5589-3p, hsa-miR-5589-5p, hsa-miR-559, hsa-miR-5590-3p, hsa-miR-5590-5p, hsa-miR-5591-3p, hsa-miR-5591-5p, hsa-miR-562, hsa-miR-564, hsa-miR-567, hsa-miR-568, hsa-miR-5680, hsa-miR-5681a, hsa-miR-5681b, hsa-miR-5683, hsa-miR-5685, hsa-miR-5688, hsa-miR-569, hsa-miR-5690, hsa-miR-5691, hsa-miR-5692a,
hsa-miR-5692b, hsa-miR-5692c, hsa-miR-5693, hsa-miR-5695, hsa-miR-5697, hsa-miR-5698, hsa-miR-570-3p, hsa-miR-5700, hsa-miR-5701, hsa-miR-5702, hsa-miR-5703, hsa-miR-5705, hsa-miR-572, hsa-miR-573, hsa-miR-574-3p, hsa-miR-574-5p, hsa-miR-575, hsa-miR-576-3p, hsa-miR-576-5p, hsa-miR-577, hsa-miR-578, hsa-miR-5787, hsa-miR-580-3p, hsa-miR-582-5p, hsa-miR-583,
hsa-miR-584-5p, hsa-miR-585-3p, hsa-miR-586, hsa-miR-589-3p, hsa-miR-590-3p, hsa-miR-595, hsa-miR-599, hsa-miR-603, hsa-miR-605-3p, hsa-miR-607, hsa-miR-6071, hsa-miR-6072, hsa-miR-6074, hsa-miR-6077, hsa-miR-6079, hsa-miR-608, hsa-miR-6081, hsa-miR-6083, hsa-miR-6085, hsa-miR-6088, hsa-miR-612, hsa-miR-6124, hsa-miR-6126, hsa-miR-6127, hsa-miR-6129,
hsa-miR-613, hsa-miR-6130, hsa-miR-6132, hsa-miR-6133, hsa-miR-6134, hsa-miR-615-3p, hsa-miR-616-5p, hsa-miR-6165, hsa-miR-618, hsa-miR-619-5p, hsa-miR-620, hsa-miR-622, hsa-miR-624-3p, hsa-miR-624-5p, hsa-miR-625-3p, hsa-miR-625-5p, hsa-miR-626, hsa-miR-627-3p, hsa-miR-627-5p, hsa-miR-628-5p, hsa-miR-629-3p, hsa-miR-630, hsa-miR-632, hsa-miR-633, hsa-miR-637,
hsa-miR-638, hsa-miR-641, hsa-miR-642a-3p, hsa-miR-642a-5p, hsa-miR-642b-3p, hsa-miR-642b-5p, hsa-miR-646, hsa-miR-647, hsa-miR-6499-3p, hsa-miR-650, hsa-miR-6501-5p, hsa-miR-6503-3p, hsa-miR-6503-5p, hsa-miR-6504-3p, hsa-miR-6505-5p, hsa-miR-6506-5p, hsa-miR-6507-5p, hsa-miR-6508-3p, hsa-miR-651-3p, hsa-miR-651-5p, hsa-miR-6511a-5p, hsa-miR-6512-3p, hsa-miR-6513-3p, hsa-miR-6513-5p, hsa-miR-6514-3p,
hsa-miR-6515-3p, hsa-miR-6516-3p, hsa-miR-652-3p, hsa-miR-654-3p, hsa-miR-654-5p, hsa-miR-655-3p, hsa-miR-655-5p, hsa-miR-656-3p, hsa-miR-658, hsa-miR-660-3p, hsa-miR-661, hsa-miR-663a, hsa-miR-664a-3p, hsa-miR-665, hsa-miR-668-3p, hsa-miR-670-3p, hsa-miR-670-5p, hsa-miR-671-3p, hsa-miR-671-5p, hsa-miR-6715a-3p, hsa-miR-6716-5p, hsa-miR-6720-5p, hsa-miR-6721-5p, hsa-miR-6722-3p, hsa-miR-6726-5p,
hsa-miR-6727-3p, hsa-miR-6727-5p, hsa-miR-6728-3p, hsa-miR-6728-5p, hsa-miR-6730-5p, hsa-miR-6733-5p, hsa-miR-6734-3p, hsa-miR-6734-5p, hsa-miR-6736-3p, hsa-miR-6737-5p, hsa-miR-6738-5p, hsa-miR-6739-5p, hsa-miR-6741-3p, hsa-miR-6742-3p, hsa-miR-6743-5p, hsa-miR-6744-3p, hsa-miR-6744-5p, hsa-miR-6745, hsa-miR-6746-5p, hsa-miR-6747-3p, hsa-miR-6747-5p, hsa-miR-6749-3p, hsa-miR-6751-3p, hsa-miR-6752-3p, hsa-miR-6754-3p,
hsa-miR-6755-3p, hsa-miR-6755-5p, hsa-miR-6756-3p, hsa-miR-6758-5p, hsa-miR-6762-3p, hsa-miR-6763-5p, hsa-miR-6764-3p, hsa-miR-6765-3p, hsa-miR-6765-5p, hsa-miR-6768-3p, hsa-miR-6768-5p, hsa-miR-6769b-3p, hsa-miR-6770-3p, hsa-miR-6770-5p, hsa-miR-6771-5p, hsa-miR-6773-3p, hsa-miR-6777-3p, hsa-miR-6777-5p, hsa-miR-6778-3p, hsa-miR-6778-5p, hsa-miR-6779-5p, hsa-miR-6780a-3p, hsa-miR-6780a-5p, hsa-miR-6780b-5p, hsa-miR-6783-3p,
hsa-miR-6783-5p, hsa-miR-6785-5p, hsa-miR-6786-3p, hsa-miR-6786-5p, hsa-miR-6787-3p, hsa-miR-6787-5p, hsa-miR-6789-3p, hsa-miR-6789-5p, hsa-miR-6790-5p, hsa-miR-6791-3p, hsa-miR-6791-5p, hsa-miR-6792-3p, hsa-miR-6793-3p, hsa-miR-6794-3p, hsa-miR-6794-5p, hsa-miR-6796-3p, hsa-miR-6799-5p, hsa-miR-6801-5p, hsa-miR-6802-5p, hsa-miR-6804-5p, hsa-miR-6805-3p, hsa-miR-6806-5p, hsa-miR-6807-3p, hsa-miR-6807-5p, hsa-miR-6808-3p,
hsa-miR-6808-5p, hsa-miR-6809-3p, hsa-miR-6809-5p, hsa-miR-6810-5p, hsa-miR-6811-3p, hsa-miR-6812-5p, hsa-miR-6813-5p, hsa-miR-6814-5p, hsa-miR-6815-3p, hsa-miR-6815-5p, hsa-miR-6816-3p, hsa-miR-6817-3p, hsa-miR-6819-5p, hsa-miR-6821-5p, hsa-miR-6824-3p, hsa-miR-6825-5p, hsa-miR-6827-3p, hsa-miR-6828-5p, hsa-miR-6829-3p, hsa-miR-6829-5p, hsa-miR-6830-5p, hsa-miR-6831-5p, hsa-miR-6832-3p, hsa-miR-6832-5p, hsa-miR-6833-3p,
hsa-miR-6833-5p, hsa-miR-6834-5p, hsa-miR-6835-3p, hsa-miR-6836-5p, hsa-miR-6837-3p, hsa-miR-6838-5p, hsa-miR-6839-3p, hsa-miR-6840-3p, hsa-miR-6842-3p, hsa-miR-6844, hsa-miR-6845-3p, hsa-miR-6846-3p, hsa-miR-6847-3p, hsa-miR-6849-3p, hsa-miR-6851-3p, hsa-miR-6851-5p, hsa-miR-6852-5p, hsa-miR-6853-5p, hsa-miR-6854-3p, hsa-miR-6855-5p, hsa-miR-6856-3p, hsa-miR-6856-5p, hsa-miR-6857-5p, hsa-miR-6858-3p, hsa-miR-6858-5p,
hsa-miR-6859-3p, hsa-miR-6859-5p, hsa-miR-6860, hsa-miR-6862-5p, hsa-miR-6864-3p, hsa-miR-6865-3p, hsa-miR-6865-5p, hsa-miR-6866-3p, hsa-miR-6866-5p, hsa-miR-6867-3p, hsa-miR-6867-5p, hsa-miR-6868-3p, hsa-miR-6869-5p, hsa-miR-6871-3p, hsa-miR-6871-5p, hsa-miR-6872-3p, hsa-miR-6873-3p, hsa-miR-6873-5p, hsa-miR-6875-3p, hsa-miR-6875-5p, hsa-miR-6876-3p, hsa-miR-6879-3p, hsa-miR-6880-5p, hsa-miR-6881-3p, hsa-miR-6883-3p,
hsa-miR-6883-5p, hsa-miR-6884-5p, hsa-miR-6885-3p, hsa-miR-6887-3p, hsa-miR-6888-5p, hsa-miR-6889-5p, hsa-miR-6890-3p, hsa-miR-6890-5p, hsa-miR-6891-3p, hsa-miR-6891-5p, hsa-miR-6893-3p, hsa-miR-6893-5p, hsa-miR-6894-5p, hsa-miR-6895-5p, hsa-miR-7-1-3p, hsa-miR-7-2-3p, hsa-miR-7-5p, hsa-miR-708-3p, hsa-miR-708-5p, hsa-miR-7106-3p, hsa-miR-7106-5p, hsa-miR-7107-5p, hsa-miR-7109-3p, hsa-miR-711, hsa-miR-7110-3p,
hsa-miR-7111-3p, hsa-miR-7112-3p, hsa-miR-7113-3p, hsa-miR-7114-5p, hsa-miR-7150, hsa-miR-7151-3p, hsa-miR-7154-3p, hsa-miR-7154-5p, hsa-miR-7155-5p, hsa-miR-7157-5p, hsa-miR-7159-5p, hsa-miR-7160-3p, hsa-miR-7160-5p, hsa-miR-7161-3p, hsa-miR-7161-5p, hsa-miR-7162-3p, hsa-miR-744-3p, hsa-miR-744-5p, hsa-miR-760, hsa-miR-761, hsa-miR-764, hsa-miR-765, hsa-miR-766-3p, hsa-miR-766-5p, hsa-miR-767-5p,
hsa-miR-769-3p, hsa-miR-769-5p, hsa-miR-770-5p, hsa-miR-7703, hsa-miR-7843-3p, hsa-miR-7845-5p, hsa-miR-7847-3p, hsa-miR-7848-3p, hsa-miR-7853-5p, hsa-miR-7854-3p, hsa-miR-7856-5p, hsa-miR-7973, hsa-miR-7977, hsa-miR-8052, hsa-miR-8054, hsa-miR-8055, hsa-miR-8060, hsa-miR-8064, hsa-miR-8068, hsa-miR-8073, hsa-miR-8075, hsa-miR-8077, hsa-miR-8080, hsa-miR-8081, hsa-miR-8082,
hsa-miR-8083, hsa-miR-8084, hsa-miR-8086, hsa-miR-8087, hsa-miR-8089, hsa-miR-8485, hsa-miR-873-3p, hsa-miR-873-5p, hsa-miR-875-3p, hsa-miR-875-5p, hsa-miR-876-5p, hsa-miR-877-3p, hsa-miR-877-5p, hsa-miR-885-5p, hsa-miR-887-3p, hsa-miR-887-5p, hsa-miR-888-5p, hsa-miR-889-3p, hsa-miR-890, hsa-miR-891a-3p, hsa-miR-892b, hsa-miR-9-3p, hsa-miR-9-5p, hsa-miR-920, hsa-miR-922,
hsa-miR-924, hsa-miR-92a-3p, hsa-miR-92b-3p, hsa-miR-92b-5p, hsa-miR-93-3p, hsa-miR-93-5p, hsa-miR-935, hsa-miR-937-5p, hsa-miR-939-3p, hsa-miR-939-5p, hsa-miR-940, hsa-miR-942-5p, hsa-miR-944, hsa-miR-95-5p, hsa-miR-9500, hsa-miR-96-3p, hsa-miR-96-5p, hsa-miR-98-3p, hsa-miR-98-5p, hsa-miR-99a-5p, hsa-miR-99b-5p

microRNA set: Choline metabolism in cancer
